BIOCARTA_CHEMICAL_PATHWAY
Homo sapiens, MSigDB 2026.2.Hs, BioCarta pathways

Apoptotic Signaling in Response to DNA Damage. The cellular activation of the caspase cascade resulting in cell death is triggered by chemical damage to DNA which stimulates a sequence resulting in the cleavage of Bid in a manner similar to the binding of so called death-receptors or directly initiates the permeability transition of the mitochondrial membrane. The permiability transition releases several factors including cytochrome c, AIF and other factors in to the cytoplasm. Cytochrome c, a key protein in electron transport, is released from mitochondria in response to apoptotic signals, and activates Apaf-1, a protease released from mitochondria. Activated Apaf-1 activates caspase-9 and the rest of the caspase cascade. The caspases are a class of cysteine proteases that includes several representatives involved in apoptosis. The caspases convey the apoptotic signal in a proteolytic cascade, with caspases cleaving and activating other caspases that then degrade other cellular targets that lead to cell death.

Members (18):
- AKT1 (AKT serine/threonine kinase 1)
- APAF1 (apoptotic peptidase activating factor 1)
- ATM (ATM serine/threonine kinase)
- BAD (BCL2 associated agonist of cell death)
- BAX (BCL2 associated X, apoptosis regulator)
- BCL2 (BCL2 apoptosis regulator)
- BID (BH3 interacting domain death agonist)
- CASP3 (caspase 3)
- CASP6 (caspase 6)
- CASP7 (caspase 7)
- CASP9 (caspase 9)
- EIF2S1 (eukaryotic translation initiation factor 2 subunit alpha)
- PARP1 (poly(ADP-ribose) polymerase 1)
- PRKCA (protein kinase C alpha)
- PRKCB (protein kinase C beta)
- STAT1 (signal transducer and activator of transcription 1)
- TLN1 (talin 1)
- TP53 (tumor protein p53)
